Gene list: MRPL23
Species: Homo sapiens
Database: Enrichr library huMAP
Set type: proteins that physically interact with the named protein or belong to its complex
Resource: http://proteincomplexes.org/

Genes (43):
- MRPL43 (mitochondrial ribosomal protein L43)
- MRPL30 (mitochondrial ribosomal protein L30)
- MRPL58 (mitochondrial ribosomal protein L58)
- MRPL17 (mitochondrial ribosomal protein L17)
- MRPL12 (mitochondrial ribosomal protein L12)
- MRPL11 (mitochondrial ribosomal protein L11)
- MRPL13 (mitochondrial ribosomal protein L13)
- MRPL46 (mitochondrial ribosomal protein L46)
- MRPL20 (mitochondrial ribosomal protein L20)
- MRPL24 (mitochondrial ribosomal protein L24)
- MRPL39 (mitochondrial ribosomal protein L39)
- MRPL40 (mitochondrial ribosomal protein L40)
- MRPL41 (mitochondrial ribosomal protein L41)
- MRPL27 (mitochondrial ribosomal protein L27)
- GADD45GIP1 (GADD45G interacting protein 1)
- MRPL19 (mitochondrial ribosomal protein L19)
- MRPL14 (mitochondrial ribosomal protein L14)
- MRPL38 (mitochondrial ribosomal protein L38)
- MRPL57 (mitochondrial ribosomal protein L57)
- MRPL2 (mitochondrial ribosomal protein L2)
- MRPL22 (mitochondrial ribosomal protein L22)
- MRPL28 (mitochondrial ribosomal protein L28)
- MRPL51 (mitochondrial ribosomal protein L51)
- MRPL21 (mitochondrial ribosomal protein L21)
- MRPL48 (mitochondrial ribosomal protein L48)
- MALSU1 (mitochondrial assembly of ribosomal large subunit 1)
- MRPL54 (mitochondrial ribosomal protein L54)
- MRPL32 (mitochondrial ribosomal protein L32)
- MTERF3 (mitochondrial transcription termination factor 3)
- MRPL50 (mitochondrial ribosomal protein L50)
- MRPS18A (mitochondrial ribosomal protein S18A)
- RCC1L (RCC1 like)
- MRPL18 (mitochondrial ribosomal protein L18)
- MRPL10 (mitochondrial ribosomal protein L10)
- MRPL55 (mitochondrial ribosomal protein L55)
- MRPL9 (mitochondrial ribosomal protein L9)
- MRPL47 (mitochondrial ribosomal protein L47)
- MRPL35 (mitochondrial ribosomal protein L35)
- MRPL3 (mitochondrial ribosomal protein L3)
- MRPL34 (mitochondrial ribosomal protein L34)
- MRPL4 (mitochondrial ribosomal protein L4)
- MRPL16 (mitochondrial ribosomal protein L16)
- MRPL37 (mitochondrial ribosomal protein L37)
